Organism: Saccharomyces cerevisiae
Source: TFLink, small-scale evidence

Targets (1):
- ATG9 (autophagy protein ATG9): western blot [Yeastract]; PMID 24881874, 24170807

Transcription factor: PHO23 (Pho23p)
